# positive regulation of stress-activated MAPK cascade (GO:0032874)

Organism: Drosophila melanogaster
Source: FlyEnrichr library GO Biological Process 2018
Set type: genes annotated to a Gene Ontology biological process

Genes (21):
- Alg-2 (Apoptosis-linked gene-2)
- ALiX (ALG-2 interacting protein X)
- Ask1 (Apoptotic signal-regulating kinase 1)
- Atg9 (Autophagy-related 9)
- ben (bendless)
- Cka (Connector of kinase to AP-1)
- crc (cryptocephal)
- Crk (Crk oncogene)
- Dhx15 (DEAH-box helicase 15)
- grnd (grindelwald)
- hep (hemipterous)
- hppy (happyhour)
- Mekk1 (Mekk1)
- Mnn1 (Menin 1)
- PEK (pancreatic eIF-2alpha kinase)
- rdx (roadkill)
- sigmar (salivary glands marred)
- slim (scruin like at the midline)
- slpr (slipper)
- Tak1 (TGF-beta activated kinase 1)
- Traf4 (TNF-receptor-associated factor 4)
